GO term: epithelial cell migration
Species: Caenorhabditis elegans
Database: Gene Ontology annotations
Description: The orderly movement of an epithelial cell from one site to another, often during the development of a multicellular organism.
Identifier: GO:0010631
Parent terms: is a ameboidal-type cell migration; part of epithelium migration
Aspect: biological process
Evidence codes: IMP mutant phenotype

Genes annotated directly (8):
- arx-1 (Actin-related protein 3): involved in, IMP PMID:12640035
- arx-2 (Actin-related protein 2): involved in, IMP PMID:12640035
- arx-4 (putative actin-related protein 2/3 complex subunit 2): involved in, IMP PMID:12640035
- arx-5 (putative actin-related protein 2/3 complex subunit 3): involved in, IMP PMID:12640035
- arx-6 (putative actin-related protein 2/3 complex subunit 4): involved in, IMP PMID:12640035
- arx-7 (Actin-related protein 2/3 complex subunit 5): involved in, IMP PMID:12640035
- spv-1 (F-BAR domain-containing protein;Spermathecal Physiology Variant): involved in, IMP PMID:26578656
- wsp-1 (CRIB domain-containing protein): involved in, IMP PMID:12640035
